Cynops pyrrhogaster: curated Gene Ontology annotations
Source: UniProt-GOA
Evidence codes: ISS sequence or structural similarity

ATP binding (molecular function, GO:0005524)
- Dmc1 (Meiotic recombination protein DMC1/LIM15 homolog): enables, ISS

DNA strand exchange activity (molecular function, GO:0000150)
- Dmc1: enables, ISS

S100 protein binding (molecular function, GO:0044548)
- fgf1 (Fibroblast growth factor 1): enables, ISS

all-trans-retinyl-ester hydrolase, 11-cis retinol forming activity (molecular function, GO:0052885)
- RPE65 (Retinoid isomerohydrolase): enables, ISS

all-trans-retinyl-palmitate hydrolase, 11-cis retinol forming activity (molecular function, GO:0052884)
- RPE65: enables, ISS

cardiolipin binding (molecular function, GO:1901612)
- RPE65: enables, ISS

cholesterol-protein transferase activity (molecular function, GO:0140853)
- SHH (Sonic hedgehog protein): enables, ISS

double-stranded DNA binding (molecular function, GO:0003690)
- Dmc1: enables, ISS

endopeptidase activity (molecular function, GO:0004175)
- SHH: enables, ISS

fibroblast growth factor receptor binding (molecular function, GO:0005104)
- fgf1: enables, ISS

growth factor activity (molecular function, GO:0008083)
- fgf1: enables, ISS

heparin binding (molecular function, GO:0008201)
- fgf1: enables, ISS

integrin binding (molecular function, GO:0005178)
- fgf1: enables, ISS

isomerase activity (molecular function, GO:0016853)
- RPE65: enables, ISS

phosphatidylcholine binding (molecular function, GO:0031210)
- RPE65: enables, ISS

phosphatidylserine binding (molecular function, GO:0001786)
- RPE65: enables, ISS

single-stranded DNA binding (molecular function, GO:0003697)
- Dmc1: enables, ISS

thioredoxin-dependent peroxiredoxin activity (molecular function, GO:0140824)
- Q90384 (Peroxiredoxin): enables, ISS

branch elongation involved in ureteric bud branching (biological process, GO:0060681)
- fgf1: involved in, ISS

determination of heart left/right asymmetry (biological process, GO:0061371)
- MMP21 (Matrix metalloproteinase-21): involved in, ISS

determination of left/right symmetry (biological process, GO:0007368)
- MMP21: involved in, ISS

fibroblast growth factor receptor signaling pathway (biological process, GO:0008543)
- fgf1: involved in, ISS

mesonephric epithelium development (biological process, GO:0072163)
- fgf1: involved in, ISS

positive regulation of angiogenesis (biological process, GO:0045766)
- fgf1: involved in, ISS

positive regulation of cell division (biological process, GO:0051781)
- fgf1: involved in, ISS

positive regulation of cell migration (biological process, GO:0030335)
- fgf1: involved in, ISS

positive regulation of cell population proliferation (biological process, GO:0008284)
- fgf1: involved in, ISS

positive regulation of cholesterol biosynthetic process (biological process, GO:0045542)
- fgf1: involved in, ISS

positive regulation of intracellular signal transduction (biological process, GO:1902533)
- fgf1: involved in, ISS

positive regulation of smoothened signaling pathway (biological process, GO:0045880)
- SHH: involved in, ISS

positive regulation of transcription by RNA polymerase II (biological process, GO:0045944)
- fgf1: involved in, ISS

protein autoprocessing (biological process, GO:0016540)
- SHH: involved in, ISS

retinoid metabolic process (biological process, GO:0001523)
- RPE65: involved in, ISS

zeaxanthin biosynthetic process (biological process, GO:1901827)
- RPE65: involved in, ISS

Golgi membrane (cellular component, GO:0000139)
- SHH: located in, ISS

cytosol (cellular component, GO:0005829)
- fgf1: located in, ISS

endoplasmic reticulum membrane (cellular component, GO:0005789)
- SHH: located in, ISS
- RPE65: located in, ISS

extracellular region (cellular component, GO:0005576)
- fgf1: located in, ISS

membrane (cellular component, GO:0016020)
- RPE65: located in, ISS

plasma membrane (cellular component, GO:0005886)
- SHH: located in, ISS
- RPE65: located in, ISS
